hsa-miR-361-3p
Homo sapiens, Harmonizome dataset TargetScan Predicted Nonconserved microRNA Targets

Link: http://www.targetscan.org/cgi-bin/targetscan/vert_70/targetscan.cgi?mirg=hsa-miR-361-3p
Set type: microRNA
Association: target gene-microRNA associations predicted using nonconserved miRNA seed sequences
Measurement: association by computational motif search

Genes (707):
CD63, CCN2, SAP30L, PRMT2, TMEM47, PLEKHA5, POLR2D, GGCT, NUBPL, GOLGA6C, UGT8, HACD1, DTWD1, TERB2, WDR93, ITPR1, GPR135, LINC03042, MIS18A, NCOA2, PRR13, HBB, PRRT2, CLDN1, WDR33,
ABI1, TMEM167B, DLL3, SRL, ELMOD2, BTAF1, TRAF3, HOXA10, RGS21, DSPP, FHIP2A, KCNMA1, PRDX6, ZNF646, PSAP, OPHN1, SLC36A1, TGM1, P2RX1, ZNF596, FZD4, PSMD2, RAB24, BEAN1, DNAJB5,
PCYT1A, PTGER2, TIGAR, OSR2, CDR2L, SDR9C7, TNNC1, NUFIP2, KDM8, MORC4, PRAMEF12, PTAFR, ENTPD3, PUDP, PDE1C, IL13, MANBAL, CIBAR2, ZSWIM7, SELENOO, LAMTOR3, STX3, PROM2, RUMY4, MYCL,
TFDP2, SPPL3, SLC28A1, LGALSL, NAPG, HIPK1, YBEY, XXYLT1, HGSNAT, PADI3, RUMY1, YPEL4, HYPK, OSER1, SLC35F3, TMX3, IVD, SYCE3, HNRNPF, RUMY2, ALDH3B2, TNNI1, RIN1, SLC2A4, IL31,
CLEC14A, ASB11, PHACTR1, YIPF1, RBFOX2, USH1C, SPATA31E1, IL12RB2, GGTLC2, CDX1, RNF112, PRAMEF8, CADM4, PAXIP1, NFE2L3, IFT20, TECR, GIGYF1, SETD6, PC, MRPL49, CD300C, SIGLEC5, APOL3, PYM1,
MAPT, ST3GAL2, LOC554223, GLTP, C15orf62, SENP1, RBM4, SUPT5H, CLEC5A, IL36RN, CAV2, SPAG7, RUBCNL, PLEKHS1, MAOB, KCNJ4, PTDSS1, MEPCE, AP4E1, RYR1, CEBPA, HDAC5, DAND5, RASL10A, THAP3,
TRIM72, RARG, ZNF212, MMP24, RASSF1, EDNRA, TFAP2C, PAK6-AS1, ACOX1, RORC, AP4S1, EHD4, MSN, CD82, H3-3B, SREBF2, SCAF1, C8orf58, ADD1, MACROD2, KLK3, ITPR2, FKBP4, GINS2, S1PR2,
PHETA1, EMX1, EPHA10, TGFB1I1, TOM1, PRKN, RNF122, ASH2L, CAVIN4, GGT1, RAB3D, RBMS2, CRTAM, LYRM2, PPFIA4, DYNLL2, SYNPO, MIGA2, TEDDM1, PI4KB, PYGO2, RER1, TEX264, CYP2U1, FAM219A,
ERMN, NHSL1, VWA3A, SLC16A2, DMTN, NTNG2, SNRPD3, UQCR10, LRRC71, MTA1, CTSB, TJP1, DOCK5, CCHCR1, THRA, IGHMBP2, LY6S-AS1, FAM120C, TOP1, MARK4, DCTN2, XG, PCTP, MTNR1B, SLC6A9,
FOSL2, TMEM105, ZBTB6, MRM2, STN1, TMIE, ALDH8A1, SNPH, GATAD2A, REM1, ZNF114, CCDC88B, MYO10, SNX33, DEPDC5, IPO13, ABTB1, AOPEP, BACE1, SHKBP1, PTCD1, ARC, TMEM242, LARP6, FGF4,
GJC2, STX4, NIN, WWC1, MMP11, SPATA13, DUSP2, WDR83OS, MIOX, NT5M, CACNG8, ICAM4, ZNF445, RTL10, MPP2, PDK2, TRMT44, TKT, CHPF, SPTSSB, LY6K, CHD4, ARNT2, ARPC5L, CCDC24,
RNFT2, NINL, DTX4, DOC2A, TIPE1, PIWIL2, ATP5MF-PTCD1, ZBTB40, PEDS1-UBE2V1, TNF, CCAR2, GGT5, MAP3K7CL, MOV10, TBC1D10A, NDST1, ICMT, IER2, UBE2V1, TBC1D28, TRPV3, MEX3B, MSR1, FAM135A, SLC7A5,
PLXND1, MKNK2, ABCB8, ENO2, TRAK1, PIN4, C8orf82, ACP7, LSMEM2, IHH, ARL8A, YAP1, TMEM212, PTPRO, N4BP3, PAFAH2, SLC5A1, SSC4D, SYNJ2, CRTC2, SLC6A8, BSDC1, SLC10A6, ADAD2, TBC1D5,
DIRAS1, NAV1, TNFAIP1, SLC43A3, CRY2, MEDAG, WFS1, CD276, PLIN3, FBLIM1, EN1, KLF1, LPAR2, H6PD, CDH22, FANCA, MORN5, KHK, IGSF3, NSUN7, GALNT6, PCBP4, MED23, EXTL3, CHMP1A,
SPIRE2, CHID1, POLR3F, PWWP2A, NKX2-8, FUT5, FBXL19, HEMK2, NDUFA11, LRRC32, CPEB1, PIP4K2C, GRK3, GPR26, ZNF182, CST5, GUCA1A, KLRC4-KLRK1, KBTBD13, NDUFC2-KCTD14, CPNE7, MSANTD1, ELOA2, PLRG1, TMEM120A,
LASP1, APOL5, APPL1, NUDT16L1, EMSY, ARHGAP39, CYP19A1, KLRK1, JPH4, RSPO4, RC3H2, TLE3, ARL4C, CAVIN1, FGF8, FIZ1, SIRPA, GDF6, CCDC134, DBNDD1, C6orf89, MED1, PPP1R17, SPATA2L, KCTD14,
INAVA, TPRG1L, ARVCF, CHMP7, LINGO1, LHFPL4, ZNF483, SIM2, TRIM66, RNF213, HPS1, WDFY1, OSBP, OSBPL3, GIPC3, NBL1, PMEPA1, SNX8, ZBTB7B, EFNA3, HSPB7, TRMT2A, MBOAT2, SART1, NHLRC4,
SRC, SF3B3, PIGM, HAPLN3, PEBP1, ZMIZ2, POLR3C, CAMK2B, EMP1, SPTA1, TRIM11, GRID1, GAB2, DENND1A, SECISBP2L, MICOS10-NBL1, BLM, SLC25A10, ABRAXAS2, XYLT1, GPAT4, RRM2B, LCP2, MROH6, CBFA2T3,
SLC2A13, INPP5F, MMP17, PRSS23, JUP, CACNA2D2, RPS6KA4, ADM2, CACNB4, UBASH3B, XPO7, ELOVL2, EZH1, RIC3, GABBR2, SPIB, BORCS8, LMX1B, ASTN2, TTLL12, NPAS2, UBIAD1, HDAC4, ABCB9, MAPK8IP3,
SV2A, SLC6A17, KIAA1755, SCUBE1, TMEM50B, NFATC4, PSD4, PWWP2B, HCFC1, PCYT2, IL21R, BCL2L2, RPIA, GGA1, SYMPK, SNAI1, TLX3, BTG2, KANK2, WNK1, PRRX1, ARF6, DCAF8, KREMEN1, MKI67,
DR1, GRAMD4, WNT2, CYGB, MYD88, ADGRB2, F13A1, KIF13B, SELENOI, ZNF629, PROSER1, CTNNA2, CDC25B, PIK3AP1, TMEM231, SCN4A, FBXL16, STK38, BRPF1, MIEF2, IL11, KLHL21, PDE2A, IL6R, CTU1,
ATP2A3, ZNF843, MAF, KLHL5, PHF6, TRAM1, CCN5, CCDC144NL, RPL28, RGL2, UBE4B, MAFA, CABP7, MCCC1, PAX5, SLC24A1, GNAO1, KSR2, FAM53B, NSMF, ANKRD13C, ZSCAN2, INSM1, MYRF, RTL8B,
POM121C, GPSM1, ACSF3, RASL10B, RAB35, DOCK9, LGALS8, FZR1, NEIL1, CIMAP2, YPEL1, B3GAT1, ZFAND3, C3AR1, BRMS1, SLC9A1, RASSF3, STUM, C22orf46P, ITPR3, EFCAB14, FRMD4A, POLR1G, HMG20A, GDI1,
BCL6, OLFML2A, LCN10, IMPG2, ADCY5, STARD3, TMEM8B, TMEM132C, PREB, ZNF763, HNRNPUL2, PA2G4, RHO, ZBTB47, RPTOR, EPM2AIP1, DNAJB2, TM4SF1, OXCT1, POM121, KRT2, ADRA1B, ESYT3, SLC38A12, PALM,
PTPRE, DUSP15, EFHC1, TBX3, MLLT10, BCL6B, ZFP36L2, POU3F2, TRAM2, ZNF706, MCTP2, RAB30, AMT, KCTD12, MVK, SLC8A2, POLQ, TNRC6B, A4GALT, ENSA, PPARA, EXOC7, PDE4A, EFNB3, PDE3B,
GPRC5B, ARHGEF18, STAB2, ZWILCH, PKD1L2, MGAT4B, CRABP2, STX17, SMLR1, KCNK7, BTBD3, ABCC3, SHISA4, SNX20, GPN1, TANC2, ADARB1, FSTL3, TATDN2, ZNF778, PADI1, NUP210, CCDC186, PRDM14, PBRM1,
TUBB, STK40, ASGR1, ATP1A3, COL7A1, ZNF282, SUN2, FKBP5, AAMP, SRSF5, CD40, FAM163A, TMEM268, BAIAP2, NPTX1, MMP16, TAB1, CAMKK1, TMEM222, MYADM, BICD2, CAMSAP2, EP300, VAMP4, NFAM1,
FBRS, LINC03040, MARCHF7, PLXNB2, ARHGAP44, ADGRA2, GJA1, FIBCD1, ITPRIPL2, AP2A1, AEN, LGI3, FCRLA, ABCB5, GALNT13, ITGB3, MAN1A2, PPM1B, MRGPRX2, TBC1D16, EYS, AUTS2, PALM2AKAP2, CNIH3, ZNF324B,
CD79A, MCU, GCDH, TET3, LRRFIP2, ELAPOR2, LIMK2
